BC-1471
Homo sapiens, Probes & Drugs

Targets (6):
- MAPT (microtubule associated protein tau): biochemical pActivity 4.7
- TGR: biochemical pActivity 4.05
- RORC (RAR related orphan receptor C): biochemical pActivity 5.08
- KDM4E (lysine demethylase 4E): biochemical pActivity 4.55
- FBXO3 (F-box protein 3): biochemical pActivity 5.05
- ALDH1A1 (aldehyde dehydrogenase 1 family member A1): biochemical pActivity 4.6
